Organism: Homo sapiens
Source: Probes & Drugs

Targets (4):
- KMT2A (lysine methyltransferase 2A): biochemical pActivity 4.75
- MEN1 (menin 1): biochemical pActivity 4.75
- LMNA (lamin A/C): biochemical pActivity 4.45
- FTL (ferritin light chain): biochemical pActivity 4.5

Compound: WAY-641880
